Organism: Homo sapiens
Source: ChEA3 tissue library, all tissues
Content: genes co-expressed with the factor in samples of this tissue

Co-expressed genes (300):
PCBD2, RPL7P31, LSM6P2, AC112497.1, CIAPIN1P, NFRKB, TEX261, COL6A4P1, C1QTNF7, UQCRHL, TUT4, ST13P21, AMOTL2, OBSCN-AS1, LMO1, TRPV4, CH17-164J11.1, RP11-673D15.7, COL28A1, CAPS2, LDB2, HSPA12A, LARS2, NUDT3, AP000357.4,
UTP14C, RP11-574M7.2, DSCAM, ZNF844, SUB1P4, HCRTR2, BICD2, ZNF107, RP11-58E21.1, ZNF567, RP11-589M4.4, CCDC144NL, USP4, RP5-1022E24.6, SLC8A1, JPT1, OR7E162P, PITPNM1, PIWIL4, PGBD4P3, SCN10A, GDPD5, EXOSC1, LAGE3P1, DNM1P34,
ZNF416, RP11-20I23.1, FGF5, ZNF304, PRKAA2, HYLS1, TAS2R64P, CTC-830E23.1, RP11-268I9.1, CD200, GRIK2, MAGEL2, CAMK1G, LMBR1L, CREBL2, RP11-64C12.3, GLUD1P6, DCAF13P2, ZNF160, C11orf42, ABCA5, TCP10L2, ZNF32, GABRR1, DNAJC5G,
RP11-4K3__A.3, RP11-168A11.4, MOAP1, CFAP418, HSD3BP5, OR51E1, KMT2E, HERPUD1, ARHGEF9, BRD3, PIK3C2A, HSD3BP4, DRC8, SLAIN2, SHROOM2, KLHL13, CCT6A2P, SCRT2, ULK4P3, U47924.6, RP11-697E2.10, BRF1, PTCHD3, SOX4, C12orf43,
DUSP7, AC007163.1, RP11-262H14.5, RAB6C-AS1, DDHD2, EID2B, SPIN3, TMEM80, RP11-111F5.2, SUMO2P7, ACVR2A, RP11-795F19.5, PSPH, OR4A14P, MTATP6P11, BEX2, ZNF660, GSTA4, AKAP6, AMN1, ART1, KRT16P3, DLX1, BTBD9, LRRC37A15P,
RRH, HCN3, DIPK2A, RP11-478C6.2, AC090505.5, STARD7, MTMR4, RBM4B, XRCC6P1, LUZP2, RPL26P3, JAKMIP1, ZNF566, ACOT7, SENP7, NPM1P36, SLC16A14, SIRT5, RP11-330M2.4, TIA1, MON1A, NKAIN1, TBC1D8B, PYY2, AZGP1P1,
IGSF5, TUBB2B, RP11-432F4.2, SYT3, DRGX, RP11-286N22.8, TH, EMC8, CAMSAP1, BEX1, MTND5P16, KPNA5, ATF1, ZC3H11D, JOSD1, ZNF776, ADGRA1, EPHB3, TMEM150C, DYNC1LI1, RP11-318K12.3, PRSS40A, FRY, MTNR1B, NHLH2,
AP4S1, BMERB1, SRRM4, RP11-374M1.9, PALM2AKAP2, HSP90AB6P, USP26, EP400, MAP1S, ZCCHC24, HMG20A, UBL7, CTD-2012J19.2, ACMSD, KLHL36, MARF1, KRT18P8, ELAVL4, ZNF573, AC138517.6, HOMER2P1, CTD-2014N11.1, ACTL6B, TSC22D1, TCF25,
TRPC4AP, ZNF133, CA5BP1, KCTD1, ZNF382, ANKUB1, RP11-201O14.1, PGRMC1, NSFL1C, CTSLP2, RP11-288C17.1, GALP, NMD3, BTBD10, KLF10, FAM9B, R3HDML, KRTAP5-2, FBXO25, SDHAP3, PRKAB1, SPMIP2, FAM13C, C17orf100, KAT7,
HDGFP1, NRG2, PXYLP1, RTN1, SLC30A10, OLA1P2, DMBX1, LRRC41, RP11-1084J3.1, LL0XNC01-116E7.1, NAP1L5, KIAA1614, RPL19P18, DZIP1, AC243687.1, FOXRED2, CIBAR1P2, CTD-2353N24.1, PCDHAC1, RAB6D, UROS, PRPSAP2, KIF3A, FRMPD2B, GSTT4,
PANK4, CYSLTR1, TTLL1, RP11-5A11.1, ACYP1, TSLIG3C, USP47, HMGB1P17, EPC1, NUCLEOLINP1, BRINP1, GABRB1, GS1-124K5.9, AC063976.7, AC093826.1, NKAPP1, AASDHPPT, RP5-849H19.2, SLC22A15, ACTR1A, RP11-80H5.5, ARL10, CCDC38, C14orf132, LDAH,
NEK10, L2HGDH, DTHD1, MTND4P14, ZNF587, LCN12, SPC25, RP11-533K9.3, PNMA1, TSG101, LTN1, DAO, FRMPD1, AC073657.1, SCN3A, TCTN2, VCF2, CINP, MAGED1, RP11-687F6.4, IRX2, MARK1, HTR3B, TUBA1A, REEP1

Transcription factor: SOX14 (SRY-box transcription factor 14)
